calcium channel complex (GO:0034704)
Mus musculus, miEAA, GO Annotations indirect mature

microRNAs (26):
mmu-miR-200b-3p, mmu-miR-200a-3p, mmu-miR-297a-5p, mmu-miR-24-3p, mmu-miR-1a-3p, mmu-miR-30e-5p, mmu-miR-425-5p, mmu-miR-9-5p, mmu-miR-223-3p, mmu-miR-410-3p, mmu-miR-34b-5p, mmu-miR-344d-3p, mmu-miR-26a-5p, mmu-miR-17-5p, mmu-miR-199a-5p, mmu-miR-344e-3p, mmu-miR-340-5p, mmu-miR-3470a, mmu-miR-3473a, mmu-miR-1943-5p, mmu-miR-149-5p, mmu-miR-19b-3p, mmu-miR-882, mmu-miR-301b-3p, mmu-miR-185-5p,
mmu-miR-883b-5p
